# Memory B cell, Lung, Lung Cancer

Organism: Homo sapiens
Source: CellMarker 2.0
Tissue: Lung
Condition: Lung Cancer

Marker genes (2):
- A549: experiment (PMID 35430336)
- CD44 (CD44 molecule (IN blood group)): experiment (PMID 35430336)

Cell Ontology: CL:0000787
Papers: CD44-targeting hydrophobic phosphorylated gemcitabine prodrug nanotherapeutics augment lung cancer therapy. Acta biomaterialia 2022 (PMID 35430336)
